Organism: Drosophila melanogaster
Source: FlyBase phenotype annotations (phenotypic class, or the anatomical structure affected)

Genes whose perturbation gives this phenotype (7):
- Ras85D (Ras oncogene at 85D): Ras85D<e2F> PMID:9056779
- pnt (pointed): pnt<07825Δ78> PMID:9056779
- Egfr (Epidermal growth factor receptor): Egfr<f6> PMID:9056779
- Sos (Son of sevenless): Sos<unspecified> PMID:9056779
- drk (downstream of receptor kinase): drk<unspecified> PMID:9056779
- spi (spitz): spi<unspecified> PMID:9056779
- rho (rhomboid): rho<6> PMID:8608867; rho<6> PMID:9056779; rho<hs.PSt> PMID:9056779

Phenotype: abdominal 6 ventral monoscolopidial chordotonal organ vch1
Any abdominal ventral monoscolopidial chordotonal organ vch1 (FBbt:00002904) that is part of some abdominal segment 6 (FBbt:00000027).
Identifier: FBbt:00002910
Parent terms: is a abdominal ventral monoscolopidial chordotonal organ vch1; part of larval abdominal segment 6
